RHOX6-19796622
Mus musculus, Enrichr library ESCAPE

Study: PMID:19796622
Set type: gene sets from embryonic stem cell studies: binding targets, perturbation responses, interactions and screen hits
Resource: http://www.maayanlab.net/ESCAPE/

Up-regulated or higher (485):
1700001K23Rik, 1700013H16Rik, 1700046C09Rik, 1700100L14Rik, 1700109H08Rik, 1810007D17Rik, 2310065F04Rik, 2410124H12Rik, 2610318N02Rik, 3830403N18Rik, 4833412C05Rik, 4833445I07Rik, 4930414N08Rik, 4930430J02Rik, 4930439D14Rik, 4930503E14Rik, 4930535I16Rik, 4931430N09Rik, 4932412D23Rik, 4933413J09Rik, 4933432G23Rik, 5033430I15Rik, 5430401F13Rik, 5830407P18Rik, 5830433I10Rik,
9330132A10Rik, 9430099N05Rik, A130015J22Rik, A330049N07Rik, A330075M08Rik, A730020M07Rik, A730061H03Rik, A830018L16Rik, Abcb11, Dcc, Abcd2, Abhd2, Ackr4, Acox2, Acp3, Acta1, Acta2, Actg2, Adamts18, Adamts7, Adgrb3, Adgrg6, Adrb2, Afp, Agbl2,
Ago4, Ahnak2, Ahsp, Airim, Airn, Akap6, Aldh1l1, Ankrd1, Ankrd33b, Anxa1, Anxa3, Apoc4, Arhgap24, Arhgap28, Arhgef6, Arsi, Asb10, Atoh1, Atxn1, AW555464, AY358078, B130020M22RIK, B230344G16Rik, B830004H01Rik, B930001P03Rik,
BC031353, BC037703, BC049987, BC061212, Btla, C1qtnf5, C4a, C4b, Ca12, Calr4, Cpb1, Cartpt, Cbln2, Ccdc172, Ccdc38, Ccdc80, Ccdc89, Ccl2, Cd109, Cd200r2, Cd80, Cdkl1, Cdkn2a, Cdkn2b, Celf6,
Cep112, Cfap61, Clca1, Cldn34c1, Clec10a, Cnrip1, Cntnap3, Commd3, Cplx2, Cpz, Crisp1, Crispld1, Cryab, Crygf, Cstdc1, Cts6, Ctsc, Ctss, Cxcl10, Cyp1b1, Cyp26b1, Cyp2c40, Cyp2c70, Cyp2j5, Cyp2r1,
Cyp4f14, Cyp4f15, D230046O15Rik, D630023F18Rik, D930007N19Rik, Dbhos, Dclk1, Dct, Dcxr, Ddit4, Defa-rs10, Defb10, Defb30, Dgcr8, Dixdc1, Dkk1, Dleu2, Dlx1as, Dnah7a, Dock10, Dusp10, E030011O05Rik, E030044B06Rik, E130102H24Rik, Edn1,
Efemp1, Efnb1, EG546540, Eif1ad15, Eng, Ephx3, Erc2, Esm1, Esp6, Esrrb, Fam81a, Fam89a, Fancd2, Fap, Fas, Flg2, Flt1, Foxf2, Fras1, Frg2f8, Frk, Fst, Fzd10, Galnt6, Gask1b,
Gbp3, Gbp6, Ggt5, Ghrl, Glipr1, Gm11545, Gm13032, Gm13271, GM1592, Gm16412, Gm5105, Gm5301, Gm6194, GM6920, Gm839, Gm973, Gm9949, Gml2, Gpat3, Gpr20, Gpr21, Gpr27, Gria3, Grid2, Grip2,
Gsta2, Guca2a, Hbb-bh1, Hdx, Heca, Hdc, Hepacam, Heph, Herc6, Hid1, Hkdc1, Hmcn2, Hoatz, Hoxc10, Hs3st4, Hspb2, Hspb3, Hspb8, Icam2, Ido2, Ifi211, Ifih1, Igf2bp1, Igfbp1, Igh-V3660, Ighv1-80,
Igsf23, Il31, Insl3, Insyn2a, Itga8, Itgb3bp, Kcna5, Kcnd2, Kcnh8, Kcnj4, Kcnmb1, Kcnq3, Kdr, Khdc1a, Khsrp, Kif28, Kis2, Klhdc7a, Klk6, Krt12, Krt14, Krt20, Krt7, Krt71, Krt8,
Lax1, Lce1i, Lce3b, Lcn2, Ldb2, Lemd1, Lgr5, Lhfpl1, Lif, Lmcd1, Lmo7, LOC14210, LOC432875, Loxl4, Lpin1, Ltb4r1, Ltb4r2, Maf, Magea13, Magea9, Mageb11, Magec2, Map3k8, Mcc, Med28,
Meig1, Mettl24, Mfrp, Mgat4e, Mical2, Mir100hg, Mir142hg, Mir17hg, Mir22hg, Mir503hg, Mirg, Misp, Mlana, Mlph, Mmp12, Mmrn2, Mpp4, Mrps24, Psap, Muc13, Mup4, Mvb12b, Myl10, Myo6, Myog,
Nanos3, Neb, Nek5, Neurod1, Neurod5, Nkx1-1, Nkx2-9, Nlrp1c-ps, Nlrp9b, Nppb, Ntm, Nudt16l2, Nxf3, Nxpe3, Ogn, Or1i2, Or4p8, Or52e2, Or56b1b, Or8b101, Or8b35, Or8b40, Otor, Palb2, Pard6b,
Pax3, Pclo, Pde1a, Pde1c, Peg10, Pglyrp1, Phlda3, Phldb2, Pid1, Pierce1, Pla2g12b, Plcb1, Plcd4, Plch2, Plk2, Plppr5, Plxdc2, Ppara, Pramel39-ps, Pramel3a, Prdm13, Prdm16, Prr15l, Prrt4, Prss32,
Prss38, Psca, Psmb11, Ptger3, Ptk7, Ptp4a3, Ptprt, Ptprv, Pvt1, Pmp22, Rab17, Raly, Rap2b, Rasd1, Rasgef1a, Rb1, Rbm41, RBMY1A1, Rec114, Rgs5, Rgs7, Rhox10, Rhox2b, Rhox4a, Rhox4c,
Rhox4d, Rhox4g, Rtkn, Rtl1, Rtl8c, Rtp4, Rufy2, Rundc3a, Ryr2, Samd5, Saxo1, Scg5, Scn1b, Scn2a, Scn3b, Scn4b, Sdc4, Serpinh1, Sgo2b, Sh3pxd2a, Sh3rf2, Shoc2, SIGLEC5, Slc15a1, Slc16a5,
Slc35g2, Slc3a1, Slc5a1, Slc6a14, Slc9a9, Slco2b1, Slfn10, Slfn4, Slfn9, Smyd1, Sncg, Sorbs3, Sowahb, Spo11, Spty2d1, Spz1, Srrm4, Ssxb1, Stk33, Stk4, Susd4, Svet1, Svop, Sync, Syt16,
Syt9, Sytl1, T, Tas1r2, Tas2r110, Tbc1d8, Tbx20, Tead1, Tex13b, Tgfb2, Tgfbr3, Them7, Thoc3, Thsd7a, Tmc5, Tmc7, Tmem117, Tmem200a, Tmem273, Tmt1a, Tnfaip6, Tnfaip8l1, Tnfsf18, Tppp, Tprg1,
Trim12c, Trim30a, Trim7, Trp53inp1, Trp63, Tshb, Ttc28, Ttll9, Tulp4, Tzmp1, Uba1y, Uba7, Unc79, Unc93b1, Usp2, Vwde, Wbp2nl, Wnt3, Wnt3a, Wnt8a, Xaf1, Xkr4, Xlr4a, Xpnpep2, Zeb2,
Zeb2os, Zfp217, Zfp365, Zfp516, Zfp672, Zfp677, Zfp750, Zmat1, Zmiz1os1

Down-regulated or lower (383):
1600014C23Rik, 1700016D18Rik, 1700026J14Rik, 1700028I16Rik, 1700029M20Rik, 1700038P13Rik, 1700045I19RIK, 1700120K04Rik, 1810012K16Rik, 1810014B01Rik, 2010013B24Rik, 2010315B03Rik, 2210039B01Rik, 2310031A07Rik, 2810049E08Rik, 4831440D22Rik, 4833419G08Rik, 4930412M03Rik, 4930421P07Rik, 4930453H23Rik, 4930458D05Rik, 4931406H21Rik, 4932429P19Rik, 4933414I15Rik, 5430400D12Rik,
5730419F03Rik, 5830428M24Rik, 9430069I07Rik, 9430096G21Rik, 9430098F02Rik, 9930014A18Rik, A230006K03Rik, A330023F24Rik, A630072L19Rik, A730098A19Rik, A930012O16Rik, A930024E05Rik, Aadac, Abi3, Acsbg2, Adam11, Adam34, Adgrg4, Adh7, AI593442, Akap14, Akr1c19, Akr1c6, Akr1e1, Alox12b,
Amigo3, Angptl8, Ankrd34a, Ankrd61, Arl4aos, Arl6ip6, Asb9, Atg9a, Atp1a4, Atp4a, Avpr1a, AW011738, Azgp1, B020011L13Rik, B230119M05Rik, B230362B09Rik, B3galt1, B930082K07Rik, BC002230, BC037156, BC049352, Bcl11a, Blk, Boll, Btf3-ps5,
C1qtnf9, C230012O17Rik, C630004L07Rik, C730014E05Rik, C80143, C81436, C8a, Ca10, Cacng4, Cacng8, Capn15, Ccdc121, Ccdc69, Ccl19, Cd200l1, Cd207, Cd209b, Cd209f, Cdhr18, Cetn4, Cfap100, Cfap161, Chac1, Chil3, Chp2,
Chst5, Cimap1c, Clic6, Col4a5, Crygb, Cst11, Ctxn3, Cyp1a2, Cyp2a5, D130007H15RIK, D1Ertd75e, D430001F17Rik, Dcdc2a, Dcdc5, Dleu7, Dlgap3, Dmrt3, Dmrta1, Dnajb12, Dnajb8, Dpysl4, Drc2, Dtd1, Dyrk4, E230012P03,
Ecrg4, Edn2, Efhd1, EG328082, EG665946, Elavl3, Hlf, Epgn, Ermap, Ermn, Erv3, Evx2, Fam170a, Fam170b, Fam184b, Fam219aos, Fasl, Fat3, Ffar4, Fgf15, Fgf16, Fgf17, Fgl2, Flacc1, Fpr2,
G630064G18Rik, Galnt16, Gata3un, Gimap7, Gjb2, Gli1, Gm11413, Gm128, GM1726, GM398, Gm4166, Gm4761, Gm5084, Gm5086, Gm5329, Gm5475, Gm5606, Gm5619, Gm5820, Gm5821, Gm5919, GM6250, Gm6480, GM6617, Gm6754,
Gm6985, Gm7898, Gm8149, Gm867, Gm9837, Gm9895, Gng4, Gpt2, Grb14, Guca2b, Gucy2c, H1f6, H2bc22, Haao, Has3, Hivep2, Hoxa9, Hoxb8, Hoxc12, Hpdl, Hpgd, Hpx, Htr3a, Idi2, Ift70a1,
Ighm, Ighv3-5, Igkv4-63, Igkv4-69, Igkv4-86, Igsf5, Il36b, Inhbb, Inhbe, Itgb6, Kbtbd13, Kcne1, Kcng4, Kcnj15, Kcnk12, Kcnk4, Kcnq1, Kcns1, Klhl40, Klk5, Klra7, Krtap3-2, Krtap6-5, L1Md-Tf30, Lcn10,
Lctl, Lmo2, LOC270362, LOC380994, LOC386392, LOC433082, LOC629091, LOC676070, Lrg1, Lrrc24, Lrrc63, Lsmem1, Lyzl4, Mboat4, Mfsd8, Mir670hg, Mkrn2os, Morn3, Myh11, Myl7, Mzt1, Neurog1, Nkx6-3, Nostrin, Nr1i3,
Nr2f1os, Nsl1, Ntng1, Olfml2a, Oprm1, Or13a19, Or13d1, Or1e1f, Or1n2, Or2t26, Or2t29, Or2z9, Or4c116, Or4d11, Or51v14, Or5b117, Or5m5, Or5p60, Or6c208, Or7e165, Or8b3, Or8g26, Otop1, Otud6a, Pax6,
Pax8, Pbx1, Pcdhgb6, Pck1, Pcsk9, Pfn3, Phactr3, Pigz, Pla2r1, Plaat1, Plaat5, Platr5, Pom121l2, Pou3f2, Prap1, Prcd, Prkcq, Proc, Prrx1, Prss1, Prss22, Ptpre, Pyy, Ranbp1, Rap1gapos,
Rgs7bp, Rhcg, Rnf207, RP23-433P19.11, Rpl10a-ps2, Rpl27a-ps2, Rps19-ps13, Rpsa, Rsph1, Rsph10b, Rtf1, Scgb1c1, Scnn1a, Serpina1f, Serpinb9e, Sgcg, Six1, Skor1, Sla2, Slc25a21, Slc25a29, Slc6a1, Slco1b2, Slitrk3, Sly,
Sncaip, Snora62, Sofu1, Sox1, Sox3, Spata32, Speer8-ps1, Sphkap, Spry3, Stk10, Stpg3, Sycn, Sycp3, Syngr4, Tac2, Tal1, TCRA-V8, Tesmin, Tex16, Tfap2d, Tg, Thbs4, Thrb, Timd2, Tinf2,
Tmem164, Tmem217, Tmem67, Tmem89, Tmt1b, Tnfrsf13c, Tpbgl, Trarg1, Trav3-3, Trav3-4, Trim43b, Trim55, Try5, Ubap1l, Ubox5, Uchl5, Unc5cl, Uprt, Ush1c, Vipr1, Vmn1r32, Vpreb3, Xirp2, Yars1, Zar1,
Zbtb2, Zc3h12a, Zc3h6, Zcchc18, Zfp334, Zfp422-ps, Zic4, Zpbp
